# Noonan syndrome 10

Organism: Rattus norvegicus
Source: Rat Genome Database disease ontology annotations
Evidence codes: ISO sequence orthology; ISS sequence or structural similarity

A Noonan syndrome that has material basis in heterozygous mutation in the LZTR1 gene on chromosome 22q11.

Genes annotated directly (1):
- Lztr1 (leucine zipper like post translational regulator 1): ISO from OMIM; ISO from ClinVar PMID:16199547; ISS from MouseDO

Identifier: DOID:0060588
Synonyms: AUTOSOMAL RECESSIVE NOONAN-LIKE SYNDROME DUE TO COMPOUND HETEROZYGOUS VARIANTS IN LZTR1; NS10
Parent terms: is a autosomal dominant disease; is a Noonan syndrome
